GO term: positive regulation of retinoic acid biosynthetic process
Species: Rattus norvegicus
Database: Gene Ontology annotations
Description: Any process that activates or increases the frequency, rate or extent of retinoic acid biosynthetic process.
Identifier: GO:1900054
Synonyms: activation of retinoic acid anabolic process; positive regulation of retinoic acid anabolic process; up regulation of retinoic acid anabolic process; up-regulation of retinoic acid anabolic process; upregulation of retinoic acid anabolic process
Parent terms: is a positive regulation of hormone metabolic process; is a positive regulation of vitamin metabolic process; is a positive regulation of lipid biosynthetic process; is a regulation of retinoic acid biosynthetic process
Regulates: positively regulates retinoic acid biosynthetic process
Aspect: biological process
Evidence codes: IMP mutant phenotype

Genes annotated directly (2):
- Rdh10 (retinol dehydrogenase 10): involved in, IMP PMID:21138835
- Rdh16 (retinol dehydrogenase 16): involved in, IMP PMID:21138835
